Organism: Escherichia coli K-12
Source: Gene Ontology annotations
Aspect: molecular function
Evidence codes: EXP inferred from experiment; IBA biological aspect of ancestor; IDA direct assay; IEA electronic annotation; IMP mutant phenotype

Genes annotated directly (1):
- ubiC: enables, EXP PMID:11825618; IDA PMID:1644758; IMP PMID:4595202; EXP PMID:8012607; 2 more

GO term: chorismate lyase activity
Catalysis of the reaction: chorismate = 4-hydroxybenzoate + pyruvate.
Identifier: GO:0008813
Synonyms: 4-hydroxybenzoate synthetase activity; chorismate pyruvate lyase activity
Parent terms: is a oxo-acid-lyase activity
